Organism: Homo sapiens
Source: Probes & Drugs

Targets (9):
- HDAC2 (histone deacetylase 2): biochemical pActivity 7.7
- HDAC6 (histone deacetylase 6): biochemical pActivity 5.7
- HDAC3 (histone deacetylase 3): biochemical pActivity 7.88
- NCOR2 (nuclear receptor corepressor 2): biochemical pActivity 7.88
- NCOR1 (nuclear receptor corepressor 1): biochemical pActivity 7.85
- HDAC10 (histone deacetylase 10): biochemical pActivity 7.85
- HDAC1 (histone deacetylase 1): biochemical pActivity 7.6; cellular pActivity 5.93
- HDAC4 (histone deacetylase 4): cellular pActivity 5.5
- HDAC11 (histone deacetylase 11): biochemical pActivity 7.34

Compound: AZUMAMIDE C
